Thrombocytopenia x-linked
Homo sapiens, Enrichr library Rare Diseases GeneRIF ARCHS4 Predictions

Set type: genes associated with a disease
Resource: https://www.ncbi.nlm.nih.gov/gene/about-generif

Genes (200):
ABCA7, ABTB1, ADAM8, ADCY7, ADGRE5, AKAP19, AKNA, ALOX5, ANXA11, AOAH, AP5B1, APBB1IP, APOBR, AQP10, ARAP1, ARHGAP25, ARHGAP27, ARHGAP30, ARHGAP4, ARHGAP45, ARHGAP9, ARHGEF1, ARPC1B, ARRB2, ATG16L2,
ATP2A3, C11orf21, CCDC88B, CCND3, CDC42SE1, CEACAM3, CFP, CORO1A, COTL1, CSF2RB, CSK, CTDSP1, CXCR2P1, CYTH1, CYTH4, DAPP1, DENND1C, DENND4B, DOCK2, DOCK8, DOK2, DOK3, DPEP2, DYSF, EFHD2,
EHBP1L1, ELF4, EML3, EVI2B, FAM78A, FBRS, FERMT3, FGD3, FGR, FLI1, FMNL1, FPR1, FRAT1, FYB1, GLT1D1, GMIP, GNAI2, GPSM3, GRAP2, GRK2, GRK6, HCK, HCLS1, HLA-A, HLA-B,
HLA-C, HLA-E, ICAM3, IKBKG, IKZF1, IL17RA, ITGAL, ITGAM, ITGAX, JAK3, KLF13, KLF2, LAPTM5, LCP1, LDLRAP1, LILRA1, LILRB3, LIMS1, LRCH4, LRP10, LRRC25, LSP1, LYN, MAP3K3, MARCHF2,
MAX, MBNL1, MCL1, MINDY1, MOB3A, MPIG6B, MSN, MYO1F, MYO1G, MYO9B, NADK, NBEAL2, NCF1, NCF1B, NCF2, NCF4, NCKAP1L, NCOA4, NFAM1, NLRC5, NLRP1, NOD2, P2RY13, PACS1, PADI4,
PARVG, PF4, PF4V1, PIK3CD, PIK3R5, PLCB2, PPM1M, PPP1R18, PPP6R1, PRKCD, PSD4, PSTPIP1, PTCRA, PTGS1, PTPN18, PTPN6, R3HDM4, RAC2, RARA, RASA3, RASAL3, RASGRP2, RASGRP4, RASSF5, RGS10,
RGS14, RGS18, RHOG, RIN3, RIPOR2, RNF166, RPS6KA1, RUFY1, SBNO2, SELPLG, SH3BP1, SHKBP1, SIGLEC9, SIPA1, SIRPB1, SIRPB2, SLC12A6, SLC12A9, SMAP2, SPI1, SSH2, STAT5B, STAT6, STK40, STX11,
STXBP2, SUN2, TAGLN2, TCIRG1, TGFB1, THEMIS2, TLN1, TMC6, TMC8, TMEM140, TNFRSF10C, TRAPPC14, TREML1, TREML2, TUBB1, TYK2, UNC13D, VASP, VSIR, WAS, WDTC1, WIPF1, XPO6, ZDHHC18, ZYX
